PMC7160098-10456 2019 9688 MOESM4 ESM.xlsx-Table S2B Sign Down CAF-siWNT2-Table S2b Significantly Downregulated Proteins In SN Of CAF-siWNT2 Vs CAF- NTC From MS Analysis
Homo sapiens, Enrichr library Rummagene signatures

Study: PMC7160098
Set type: gene sets mined from supplementary tables of open-access papers
Resource: https://rummagene.com/

Labelled down (47):
ADAM9, ADAMTS2, AGRN, AGT, ANGPTL2, ANTXR1, BGN, C1QTNF5, C4A, C4B, C4B_2, CCBE1, CCN2, CFD, CHI3L1, CLSTN1, CLU, CSF1, CST3, CTHRC1, DKK3, EFEMP2, FBN2, FSTL1, GALNT2,
GAS6, GASK1B, GM2A, GPX3, IGFBP6, LAMB2, LTBP2, MFGE8, MFRP, NUCB1, OAF, PLOD3, PLTP, PODN, PTGDS, QSOX1, RARRES2, RECK, SPON2, STC2, SVEP1, TIMP1
